Organism: Pseudomonas aeruginosa PAO1
Source: Gene Ontology annotations
Aspect: biological process
Evidence codes: EXP inferred from experiment; IBA biological aspect of ancestor; IDA direct assay; IEA electronic annotation; IMP mutant phenotype

Genes annotated directly (16):
- PA5470 (peptide chain release factor-like protein): involved in, EXP PMID:16484195
- PA3297 (ATP-dependent helicase): involved in, IMP PMID:27014238
- PA5542 (hypothetical protein): involved in, IMP PMID:25185138
- PA5471 (hypothetical protein): involved in, EXP PMID:16484195
- PA0320 (hypothetical protein): involved in, IMP PMID:22990488
- ampG (AmpG protein): involved in, IMP PMID:20713660
- mexA (multidrug resistance protein MexA): involved in, IDA PMID:8540696; IBA
- PA2018 (multidrug efflux protein): involved in, EXP PMID:10952562; IMP PMID:10952562; EXP PMID:16030228
- PA3206 (two-component sensor): involved in, IMP PMID:30209218
- arr: involved in, IMP PMID:16121184
- PA4218 (transporter): involved in, IDA PMID:21192796
- PA3676 (resistance-nodulation-cell division (RND) efflux transporter): involved in, IMP PMID:12193619
- PA2019 (multidrug efflux lipoprotein): involved in, EXP PMID:10952562; IMP PMID:10952562; EXP PMID:16030228; IEA; 1 more
- PA3677 (resistance-nodulation-cell division (RND) efflux membrane fusion protein): involved in, IMP PMID:12193619; IBA
- pvdQ (acyl-homoserine lactone acylase PvdQ): involved in, IMP PMID:21833667
- PA4521 (hypothetical protein): involved in, IMP PMID:9835532; IBA

Genes annotated directly: involved in, IBA (7):
mexC, mexE, PA1361, PA2701, PA3465, PA3523, PA4622

Genes annotated directly: involved in, IEA (7):
- arnC (undecaprenyl-phosphate 4-deoxy-4-formamido-L-arabinose transferase)
- aph (aminoglycoside 3-N-acetyltransferase)
- bacA (undecaprenyl-diphosphatase)
- mrcB (penicillin-binding protein 1B)
- PA5159 (multidrug resistance protein)
- PA3127 (hypothetical protein)
- PA0468 (hypothetical protein)

Further genes annotated to more specific terms (17):
- algU (RNA polymerase sigma factor AlgU)
- clpP1
- dsbA (thiol:disulfide interchange protein DsbA)
- ftsH (cell division protein FtsH)
- ftsK (DNA translocase FtsK)
- glnK (nitrogen regulatory protein P-II 2)
- lon (Lon protease)
- mpl (UDP-N-acetylmuramate:L-alanyl-gamma-D-glutamyl-meso-diaminopimelate ligase)
- nuoN (NADH-quinone oxidoreductase subunit N)
- PA0011 (lipid A biosynthesis lauroyl acyltransferase)
- PA0779 (ATP-dependent protease)
- PA0908 (hypothetical protein)
- PA3533 (hypothetical protein)
- pfpI (protease PfpI)
- tonB
- typA (regulatory protein TypA)
- wbpZ (glycosyltransferase WbpZ)

GO term: response to antibiotic
Any process that results in a change in state or activity of a cell or an organism (in terms of movement, secretion, enzyme production, gene expression, etc.) as a result of an antibiotic stimulus. An antibiotic is a chemical substance produced by a microorganism which has the capacity to inhibit the growth of or to kill other microorganisms.
Identifier: GO:0046677
Parent terms: is a response to chemical
Child terms with annotated genes: cellular response to antibiotic (17)
